Organism: Escherichia coli K-12
Source: Gene Ontology annotations
Aspect: biological process
Evidence codes: IEA electronic annotation; IGI genetic interaction

Genes annotated directly (1):
- fadR (DNA-binding transcriptional dual regulator FadR): involved in, IGI with fabA, fabB PMID:11566998; IEA

Further genes annotated to more specific terms (6):
accC, fabR, gnsA, PII-1, plsX, plsY

GO term: regulation of fatty acid metabolic process
Any process that modulates the frequency, rate or extent of the chemical reactions and pathways involving fatty acids.
Identifier: GO:0019217
Synonyms: regulation of fatty acid metabolism
Parent terms: is a regulation of ketone metabolic process; is a regulation of lipid metabolic process; is a regulation of small molecule metabolic process
Regulates: regulates fatty acid metabolic process
Child terms with annotated genes: regulation of fatty acid biosynthetic process (7); negative regulation of fatty acid metabolic process (2); positive regulation of fatty acid metabolic process (1)
